# ASCL2 (achaete-scute family bHLH transcription factor 2)

Organism: Homo sapiens
Source: ChEA3 tissue library, heart
Content: genes co-expressed with the factor in samples of this tissue

Co-expressed genes (300):
FAM163B, OR6A2, AF228730.13, AC004461.4, ANGPTL6, IL13, POM121L1P, RP11-684B2.3, CPA2, NKD2, DIO3, RP11-512N21.1, CTC-498M16.3, RP4-635A23.3, RP11-297K7.1, PRR25, FXYD6P2, MCCD1, AC130360.8, GLTPD2, SPACA4, NPW, RP3-432I18.1, MAJIN, CRIPTOP6,
RP11-293K19.1, GNRH2, NGFR, RPL21P136, RP11-861L17.2, RP3-408N23.4, COXFA4L2, WDR38, GNAT2, PRKG2, RP11-40B20.1, PDX1, CH17-64J14.6, RP11-762B21.5, SLC25A14P1, DLK1, PRR15L, EPS8L3, LIPM, COLEC11, RP11-479F13.1, MTND1P6, IFITM5, CD19, TDO2,
LAMC3, RP11-90P5.1, ZNF807P, CDC42EP5, STMN3, CTD-3107M8.2, AP000436.4, RP11-467J12.2, GLP2R, RAB5CP2, CGB2, OR7M1P, ZNF395, FXYD3, NKX6-3, NR1H4, ALOX12B, GSTA1, AMIGO3, EVA1B, AC012354.8, FER1L4, SLC44A4, CCDC177, PHOX2A,
VWA1, RP11-1267H10.2, RP11-451O13.1, RP3-336K20__B.2, COL3A1, OLIG3, CYBA, SLC15A5, NKX6-1, RP5-1136G2.1, CLEC11A, ADM, GRIN2D, NR1I2, COL9A3, CDX2, TMEM37, GGTLC1, CTC-250P20.1, RBP2, SOX8, CRLF2, RP4-803A2.1, MTCO3P19, LRFN2,
RP11-702C7.1, PFKL, CYP2W1, GABRP, DDIT4, RP11-433P17.1, C1orf116, BNIP5, CYGB, CAPN6, PSD, APOA4, MTCO1P8, CKB, AC018755.16, BEGAIN, GPR158, SFRP2, NMBR, TMEM278, SYT4, MTND4P20, RP11-883G10.1, RP11-448G4.2, NYNRIN,
RP5-979D14.1, C2orf72, PHGR1, ELMO3, TMEM132C, AC007899.3, RPL23AP42, BIRC7, SPON2, SSXP10, SSTR3, RP11-3L10.3, PLA2G4A, OR52K3P, JPH4, SLC2A1, RP11-307E17.9, RP11-154D3.1, GGTLC4P, ANKRD22, SHH, GPHA2, CTD-3105H18.4, LINGO1, ANKRD30BP3,
CNR1, USH1C, PTGES, PDE1A, NR2F1, NRADDP, RP11-685B14.1, SLC26A5, BAIAP2L2, IGFBP2, PHYHIPL, RPS6KA4, NELL1, IGF2, MTCO3P45, SCTR, PYCARD, MDFI, NAGS, URAD, ENPP7, ZAR1, B4GALNT4, NXPH4, GRIK5,
CRABP1, ONECUT1, ST14, EPS8L1, LRRC17, KREMEN2, GALK1, RP11-423E7.1, SARDH, AC010970.2, TUBB8, AC026369.1, TRNP1, RP11-182I10.1, B3GNT9, PTF1A, GOLT1A, AC243734.1, AXIN2, NF1P8, PKD1P5, FGFR4, LCT, NME8, RP11-34H11.3,
EMILIN1, EIF5AP3, SPINK1, KLK4, NYAP1, RP5-862P8.3, MEX3D, EFNB1, GSTP1, SULT4A1, SSBP4, AGR2, AGR3, CA11, RPL12P21, RPS5, SACK1E, ZNF602P, FGB, PKP3, SPATA2L, IFITM1, HMGA1P2, CAMSAP3, SPAG4,
EEF2, RBBP8NL, SLC43A1, PIP5KL1, TMEM160, H2AJ, FGG, RP11-745A24.1, CHST2, ID1, PLEKHG6, ADORA2B, FNDC11, CCR3, FAM3B, PRG4, YAP1P1, RPL23AP40, PRR5, AQP5, KLF2P1, RPL10, TMEM91, FBXL8, C1QTNF12,
ITLN1, PRR7, CRLF1, HDHD5, B3GNT3, CHST13, PCDHB5, RP5-966M1.5, RPS2, IER2, RPL29P24, CA9, SMIM3, RPL29, TCF21, FMO1, RP11-77O7.1, ENO1, CDKN1C, LKAAEAR1, PRKAR1B, RP11-1070B7.2, UPK3A, TRIR, GALNT14,
RPS17, CYP2C19, COL5A3, RP11-700F16.2, SMARCD2, KNDC1, FBP1, GPR153, RP11-39E3.4, TNK1, ASS1, RPL8, PLTP, MAGOH3P, SNX5P1, SERPINA12, AGTR1, TENT5B, NDN, PDPN, CALN1, RNF183, SLC7A10, CCDC8, OLFML3
